Organism: Saccharomyces cerevisiae
Source: YeastCyc, ConsensusPathDB

Genes (5):
SCT1, GPD2, GPD1, SLC1, GPT2

Pathway: phosphatidate biosynthesis II (the glycerol-3-phosphate pathway)
